Organism: Homo sapiens
Source: ChEA3, GTEx co-expression library
Content: the 300 genes whose expression follows the factor's most closely across GTEx samples

Co-expressed genes (300):
GLYCTK, ABCG5, PROC, DECR2, APOC2, AGXT, C3P1, ACSM5, ABCC6, ABCC6P1, SERPINF2, GCKR, HGFAC, NR1I3, ASGR1, GCGR, MAT1A, APOC1, MST1, SLC27A5, AFM, F7, F12, SLC22A7, A1CF,
PAH, CYP2C9, SMLR1, RBP4, ITIH1, SLC28A1, FMO3, APOC3, APOC4, ABCG8, ACSM2A, EHHADH, RDH16, SLC25A47, PLGLA, CYP2D6, FAH, APOA2, TFR2, SHMT1, TMPRSS6, UPB1, ACSM2B, CYP4F2, CYP8B1,
FTCD, SLC22A25, KLKB1, SLC2A2, EXOC3L4, KNG1, HISLA, DBH-AS1, F11, SLC22A1, A1BG, NPC1L1, FAM99B, APOM, TMEM220, GBP7, VTN, F9, ANGPTL3, ALDH8A1, LINC02499, PIPOX, ACOT12, THPO, NAT2,
TTC36, MASP2, DMGDH, CYP2D7, CFHR2, C8G, GYS2, CYP2C8, SLC22A9, NR1H4, CYP4A22, LPAL2, GRB14, C8A, ABCC2, HPD, ANG, KDM8, PON1, DCXR, XYLB, CYP2E1, DPYS, ADH6, SCP2,
APOA5, PROZ, ACADSB, PECR, ASGR2, CA5A, SLC38A4, TTC38, FUOM, ITIH4, GCHFR, UROC1, CLDN14, SERPIND1, ACOX2, HAO1, SLCO1B3, LINC01558, AHSG, SLC38A3, HMGCL, ADH4, LBX2, TDO2, CYP4A11,
BAAT, APCS, ATF5, GLTPD2, BHMT2, CPS1, SERPINC1, SAA4, ADRA1A, TMEM220-AS1, C8B, GLYATL1, F13B, F2, HRG, APOH, RTP3, HAO2, KHK, RIDA, AZGP1P1, MBL2, C5, TTPA, ECHS1,
HNF4A-AS1, LINC01831, CPB2, CFHR3, TMEM82, COLEC10, SLC13A5, HABP2, LINC02362, AMDHD1, AKR1C4, PLA2G12B, NAGS, ADH1A, LINC02428, PRAP1, HSD17B6, AGMO, SLC25A13, SEPHS2, PC, AMBP, ORM2, SLC26A1, APOA1,
ITIH2, CYP2A6, SLC17A2, LIPC, ABCB4, NR1I2, HAAO, LINC01018, CFI, APOC1P1, LINC02027, GLYAT, ACOT4, CPN2, PPP2R1B, PLG, TTR, CYP27A1, C4BPB, LINC00939, LINC02484, DNAJC25, CYP4F3, GPT, IGFALS,
HPN, AKR1D1, HPX, PON3, SERPINA6, SLC10A1, PGLYRP2, PKLR, SEC14L4, SLC25A10, ABCB11, GRHPR, IGSF23, SPP2, ARID3C, ASS1, DMRTA1, TMEM176A, FAM99A, NADK2, LBX2-AS1, DEPDC7, GOLT1A, LECT2, LEAP2,
HSD17B13, UGT2B10, DHTKD1, CFHR4, FETUB, OSGIN1, MTARC2, OTC, PEMT, SERPINA10, TAT, SLC17A9, LPA, HNF1A, SLC30A10, MOGAT1, G6PC1, ITIH3, LINC02037, SPRYD4, CYB5A, KMO, PROX1, CFHR1, SARDH,
LINC01554, SLCO1B1, SLC27A2, LINC00574, ACAA1, C9, SLCO1B7, BPHL, TM4SF4, PBLD, RIPPLY1, HGD, APOB, ADORA2A-AS1, C2, CHRNA4, ORMDL3, FYB2, UGT2B4, INHBE, APOF, ACMSD, ASL, ALB, INHBC,
ECHDC2, LINC01780, NEU4, GSTZ1, STEAP3, DNAJC22, HSD11B1, MOGAT2, SERPINA7, SERPINA11, PLGLB2, MGMT, HULC, ZNF684, AFMID, DDTL, PCK1, AFP, PANK1, CYP4F11, KLB, PFKFB1, SLC22A24, TLCD4, SEC16B

Transcription factor: MLXIPL (MLX interacting protein like)
